GO term: oxidoreductase activity, acting on NAD(P)H, quinone or similar compound as acceptor
Species: Bos taurus
Database: Gene Ontology annotations
Description: Catalysis of an oxidation-reduction (redox) reaction in which NADH or NADPH acts as a hydrogen or electron donor and reduces a quinone or a similar acceptor molecule.
Identifier: GO:0016655
Parent terms: is a oxidoreductase activity, acting on NAD(P)H
Child terms with annotated genes: NAD(P)H dehydrogenase (quinone) activity (7); quinone reductase (NADPH) activity (4); NADH dehydrogenase (ubiquinone) activity (22)
Aspect: molecular function
Evidence codes: IEA electronic annotation; ISS sequence or structural similarity

Genes annotated directly (1):
- AIFM2 (AIF family member 2): enables, ISS (has input phylloquinone; has output phyllohydroquinone); ISS (has input menatetrenone; has output CHEBI:193091); IEA

Further genes annotated to more specific terms (31):
- NDUFS4 (NADH:ubiquinone oxidoreductase subunit S4)
- ND5 (NADH dehydrogenase subunit 5)
- NDUFA10 (NADH:ubiquinone oxidoreductase subunit A10)
- NDUFAB1 (NADH:ubiquinone oxidoreductase subunit AB1)
- NDUFS3 (NADH:ubiquinone oxidoreductase core subunit S3)
- TP53I3 (tumor protein p53 inducible protein 3)
- NDUFB7 (NADH:ubiquinone oxidoreductase subunit B7)
- CRYZ (crystallin zeta)
- ND2 (NADH dehydrogenase subunit 2)
- ND4L (NADH dehydrogenase subunit 4L)
- NDUFS2 (NADH:ubiquinone oxidoreductase core subunit S2)
- ND3 (NADH dehydrogenase subunit 3)
- AKR1C3
- VAT1L (vesicle amine transport 1 like)
- A0AAA9SEY3
- NDUFA13 (NADH:ubiquinone oxidoreductase subunit A13)
- VAT1 (vesicle amine transport 1)
- NDUFS1 (NADH:ubiquinone oxidoreductase core subunit S1)
- MT-ND1
- NDUFV2 (NADH:ubiquinone oxidoreductase core subunit V2)
- MT-ND5
- RTN4IP1 (reticulon 4 interacting protein 1)
- NQO1 (NAD(P)H quinone dehydrogenase 1)
- NDUFS8 (NADH:ubiquinone oxidoreductase core subunit S8)
- CBR4 (carbonyl reductase 4)
- ND6 (NADH dehydrogenase subunit 6)
- NDUFS7 (NADH:ubiquinone oxidoreductase core subunit S7)
- ND1 (NADH dehydrogenase subunit 1)
- ND4 (NADH dehydrogenase subunit 4)
- CBR1 (carbonyl reductase 1)
- NDUFV1 (NADH:ubiquinone oxidoreductase core subunit V1)
